cardiolipin biosynthetic process
Xenopus laevis, Gene Ontology annotations

The chemical reactions and pathways resulting in the formation of cardiolipin, 1,3-bis(3-phosphatidyl)glycerol.

Identifier: GO:0032049
Parent terms: is a phosphatidylglycerol biosynthetic process; is a cardiolipin metabolic process
Aspect: biological process
Evidence codes: IEA electronic annotation

Genes annotated directly (1):
- pgs1.S (phosphatidylglycerophosphate synthase 1 S homeolog): acts upstream of or within, IEA
